Gene set: GOBP_KERATINOCYTE_PROLIFERATION
Species: Mus musculus
Database: MSigDB 2026.2.Mm, GO biological process
Description: keratinocyte proliferation
Exact source: GO:0043616

Members (57):
Bcl11b, Cask, Cd109, Cdh13, Cdh3, Cdkn1a, Cdkn2a, Cfap100, Ctsl, Efnb2, Eppk1, Ereg, Extl3, Fam3c, Fermt1, Fgf10, Fgf7, Fgfr2, Fst, Gpr15lg, Has2, Il17a, Intu, Irf6, Kdf1,
Klf9, Klk8, Krt2, Lrg1, Mdk, Med1, Nfkbiz, Notch2, Ovol2, Ovol3, Ppard, Prkd1, Ptch1, Ptprk, Reg3a, Reg3g, Sdr16c5, Sfn, Slurp1, Slurp2, Snai2, Srsf6, Stxbp4, Tgm1, Tincr,
Trp63, Twist2, Vdr, Wnt16, Yap1, Zfp36, Zfp36l1
